RP11-158M2.3
Homo sapiens, miEAA, NPInter mature

microRNAs (28):
- hsa-miR-503-3p
- hsa-miR-526b-3p
- hsa-miR-497-3p
- hsa-miR-372-3p
- hsa-miR-6893-3p
- hsa-miR-195-3p
- hsa-miR-302d-3p
- hsa-miR-452-3p
- hsa-miR-15b-5p
- hsa-miR-214-5p
- hsa-miR-149-3p
- hsa-miR-186-3p
- hsa-miR-106b-3p
- hsa-miR-215-5p
- hsa-miR-20b-3p
- hsa-miR-424-5p
- hsa-miR-3064-3p
- hsa-miR-519d-3p
- hsa-miR-135b-5p
- hsa-miR-9-5p
- hsa-miR-218-1-3p
- hsa-miR-16-1-3p
- hsa-miR-93-3p
- hsa-miR-192-3p
- hsa-miR-370-3p
- hsa-miR-106a-3p
- hsa-miR-6504-3p
- hsa-miR-874-3p
